# CD4 T cells, NA

Organism: Mus musculus
Source: singleCellBase
Tissue: NA

Markers, PMID 32169218 (1):
Cd4

Markers, PMID 32451497 (2):
Cd4, Foxp3

Papers: Tumor-Derived Retinoic Acid Regulates Intratumoral Monocyte Differentiation to Promote Immune Suppression | Common germline variants of the Human APOE gene modulate melanoma progression and survival
